Organism: Homo sapiens
Source: miEAA, miRTarBase mature

microRNAs (61):
hsa-miR-103a-3p hsa-miR-132-3p hsa-miR-15a-5p hsa-miR-15b-5p hsa-miR-16-5p hsa-miR-181a-5p hsa-miR-181b-5p hsa-miR-181c-5p hsa-miR-181d-5p hsa-miR-186-5p hsa-miR-194-5p hsa-miR-195-5p hsa-miR-212-3p hsa-miR-219a-1-3p hsa-miR-3065-3p hsa-miR-30a-5p hsa-miR-330-3p hsa-miR-34a-5p hsa-miR-365a-3p hsa-miR-365b-3p hsa-miR-3662 hsa-miR-383-3p hsa-miR-424-5p hsa-miR-4438 hsa-miR-4662a-5p
hsa-miR-497-5p hsa-miR-548a-5p hsa-miR-548ab hsa-miR-548ad-5p hsa-miR-548ae-5p hsa-miR-548ak hsa-miR-548am-5p hsa-miR-548ap-5p hsa-miR-548aq-5p hsa-miR-548ar-5p hsa-miR-548as-5p hsa-miR-548au-5p hsa-miR-548ay-5p hsa-miR-548b-5p hsa-miR-548bb-5p hsa-miR-548c-5p hsa-miR-548d-5p hsa-miR-548h-5p hsa-miR-548i hsa-miR-548j-5p hsa-miR-548n hsa-miR-548o-5p hsa-miR-548w hsa-miR-548y hsa-miR-559
hsa-miR-6501-3p hsa-miR-6504-3p hsa-miR-6508-5p hsa-miR-6771-3p hsa-miR-6807-5p hsa-miR-6838-5p hsa-miR-6850-3p hsa-miR-6871-5p hsa-miR-7151-3p hsa-miR-802 hsa-miR-8067

microRNA set: KPNA1
